Organism: Homo sapiens
Source: Enrichr library CellMarker Augmented 2021
Set type: marker genes of a cell type
Resource: http://biocc.hrbmu.edu.cn/CellMarker/

Genes (99):
- ABCC3 (ATP binding cassette subfamily C member 3)
- AGR2 (anterior gradient 2, protein disulphide isomerase family member)
- ANKRD22 (ankyrin repeat domain 22)
- ANXA3 (annexin A3)
- AP1M2 (adaptor related protein complex 1 subunit mu 2)
- ATP2C2 (ATPase secretory pathway Ca2+ transporting 2)
- B3GNT3 (UDP-GlcNAc:betaGal beta-1,3-N-acetylglucosaminyltransferase 3)
- BICDL2 (BICD family like cargo adaptor 2)
- C19orf33 (chromosome 19 open reading frame 33)
- C1orf116 (chromosome 1 open reading frame 116)
- CAPN8 (calpain 8)
- CBLC (Cbl proto-oncogene C)
- CD177 (CD177 molecule)
- CDA (cytidine deaminase)
- CEACAM1 (CEA cell adhesion molecule 1)
- CEACAM5 (CEA cell adhesion molecule 5)
- CEACAM6 (CEA cell adhesion molecule 6)
- CEACAM7 (CEA cell adhesion molecule 7)
- COL17A1 (collagen type XVII alpha 1 chain)
- CRB3 (crumbs cell polarity complex component 3)
- CRISP3 (cysteine rich secretory protein 3)
- CXCL16 (C-X-C motif chemokine ligand 16)
- CXCL17 (C-X-C motif chemokine ligand 17)
- CYP4F12 (cytochrome P450 family 4 subfamily F member 12)
- CYP4F3 (cytochrome P450 family 4 subfamily F member 3)
- DHRS9 (dehydrogenase/reductase 9)
- DUOX2 (dual oxidase 2)
- DUOXA2 (dual oxidase maturation factor 2)
- EHF (ETS homologous factor)
- ELF3 (E74 like ETS transcription factor 3)
- EVPL (envoplakin)
- F11R (F11 receptor)
- FAM3D (FAM3 metabolism regulating signaling molecule D)
- FGFBP1 (fibroblast growth factor binding protein 1)
- FUT3 (fucosyltransferase 3 (Lewis blood group))
- FXYD3 (FXYD domain containing ion transport regulator 3)
- GJB3 (gap junction protein beta 3)
- GJB4 (gap junction protein beta 4)
- GPX2 (glutathione peroxidase 2)
- HCAR2 (hydroxycarboxylic acid receptor 2)
- IL18 (interleukin 18)
- IL1R2 (interleukin 1 receptor type 2)
- IL1RN (interleukin 1 receptor antagonist)
- KPNA7 (karyopherin subunit alpha 7)
- KRT13 (keratin 13)
- KRT23 (keratin 23)
- KRT5 (keratin 5)
- LCN2 (lipocalin 2)
- LGALS9B (galectin 9B)
- LGALS9C (galectin 9C)
- LIPH (lipase H)
- LLGL2 (LLGL scribble cell polarity complex component 2)
- LRG1 (leucine rich alpha-2-glycoprotein 1)
- LTF (lactotransferrin)
- LYPD2 (LY6/PLAUR domain containing 2)
- MPZL2 (myelin protein zero like 2)
- MPZL3 (myelin protein zero like 3)
- OLFM4 (olfactomedin 4)
- PDZK1IP1 (PDZK1 interacting protein 1)
- PI3 (peptidase inhibitor 3)
- PIGR (polymeric immunoglobulin receptor)
- PRRG4 (proline rich and Gla domain 4)
- PRSS22 (serine protease 22)
- RAB25 (RAB25, member RAS oncogene family)
- RBM47 (RNA binding motif protein 47)
- S100A14 (S100 calcium binding protein A14)
- S100A8 (S100 calcium binding protein A8)
- S100A9 (S100 calcium binding protein A9)
- S100P (S100 calcium binding protein P)
- SCEL (sciellin)
- SCNN1A (sodium channel epithelial 1 subunit alpha)
- SDR16C5 (short chain dehydrogenase/reductase family 16C member 5)
- SERPINA1 (serpin family A member 1)
- SERPINB1 (serpin family B member 1)
- SERPINB3 (serpin family B member 3)
- SERPINB5 (serpin family B member 5)
- SLC6A14 (solute carrier family 6 member 14)
- SLPI (secretory leukocyte peptidase inhibitor)
- SMIM22 (small integral membrane protein 22)
- SPINT1 (serine peptidase inhibitor, Kunitz type 1)
- ST14 (ST14 transmembrane serine protease matriptase)
- ST6GALNAC1 (ST6 N-acetylgalactosaminide alpha-2,6-sialyltransferase 1)
- TACSTD2 (tumor associated calcium signal transducer 2)
- TCN1 (transcobalamin 1)
- TFF3 (trefoil factor 3)
- TGFA (transforming growth factor alpha)
- TJP3 (tight junction protein 3)
- TMC4 (transmembrane channel like 4)
- TMC5 (transmembrane channel like 5)
- TMEM45B (transmembrane protein 45B)
- TMPRSS4 (transmembrane serine protease 4)
- TNFSF10 (TNF superfamily member 10)
- TRIM29 (tripartite motif containing 29)
- TRIM31 (tripartite motif containing 31)
- TSPAN1 (tetraspanin 1)
- TTC22 (tetratricopeptide repeat domain 22)
- VNN1 (vanin 1)
- VSIG2 (V-set and immunoglobulin domain containing 2)
- ZG16B (zymogen granule protein 16B)

Gene set: Neutrophil:Bronchoalveolar System
